Gene set: Adenocarcinoma
Species: Homo sapiens
Database: Harmonizome dataset DisGeNET Gene-Phenotype Associations
Description: A type of carcinoma derived from glandular tissue or in which tumor cells form recognizable glandular structures.. A malignant epithelial tumor with a glandular organization. (Experimental Factor Ontology, EFO_0000228)
Link: https://www.disgenet.org/browser/0/1/0/C0578438
Set type: phenotype
Association: gene-phenotype associations curated from genetic association studies
Measurement: genetic association by data aggregation from genome-wide association and other genetic association studies

Genes (51):
- ELAVL2 (ELAV like RNA binding protein 2)
- ASAP2 (ArfGAP with SH3 domain, ankyrin repeat and PH domain 2)
- PYCARD (PYD and CARD domain containing)
- TTF1 (transcription termination factor 1)
- PDXP (pyridoxal phosphatase)
- MTPAP (mitochondrial poly(A) polymerase)
- SAMD14 (sterile alpha motif domain containing 14)
- EML4 (EMAP like 4)
- STS (steroid sulfatase)
- DKK3 (dickkopf Wnt signaling pathway inhibitor 3)
- SMUG1 (single-strand-selective monofunctional uracil-DNA glycosylase 1)
- ACP3 (acid phosphatase 3)
- KRAS (KRas proto-oncogene, GTPase)
- ALK (ALK receptor tyrosine kinase)
- XBP1 (X-box binding protein 1)
- PAPOLA (poly(A) polymerase alpha)
- CAV1 (caveolin 1)
- CD274 (CD274 molecule)
- REG3A (regenerating family member 3 alpha)
- GPER1 (G protein-coupled estrogen receptor 1)
- NKX2-1 (NK2 homeobox 1)
- EGFR (epidermal growth factor receptor)
- MRPS30 (mitochondrial ribosomal protein S30)
- SOX17 (SRY-box transcription factor 17)
- MUC6 (mucin 6, oligomeric mucus/gel-forming (gene/pseudogene))
- PBX1 (PBX homeobox 1)
- PTEN (phosphatase and tensin homolog)
- ERBB2 (erb-b2 receptor tyrosine kinase 2)
- SEC14L2 (SEC14 like lipid binding 2)
- DPYD (dihydropyrimidine dehydrogenase)
- CYP1A1 (cytochrome P450 family 1 subfamily A member 1)
- HSPA5 (heat shock protein family A (Hsp70) member 5)
- KRT7 (keratin 7)
- USP8 (ubiquitin specific peptidase 8)
- ATF6 (activating transcription factor 6)
- NDRG1 (N-myc downstream regulated 1)
- MIA (MIA SH3 domain containing)
- SFRP2 (secreted frizzled related protein 2)
- TP63 (tumor protein p63)
- MIB1 (MIB E3 ubiquitin protein ligase 1)
- PRMT5 (protein arginine methyltransferase 5)
- AR (androgen receptor)
- MKI67 (marker of proliferation Ki-67)
- NCAM1 (neural cell adhesion molecule 1)
- OCIAD2 (OCIA domain containing 2)
- SFN (stratifin)
- TUSC2 (tumor suppressor 2, mitochondrial calcium regulator)
- PDAP1 (PDGFA associated protein 1)
- CDKN2A (cyclin dependent kinase inhibitor 2A)
- ASAP1 (ArfGAP with SH3 domain, ankyrin repeat and PH domain 1)
- TP53 (tumor protein p53)
